HCC1569
Homo sapiens, Harmonizome dataset COSMIC Cell Line Gene CNV Profiles

disease: primary metaplastic carcinoma (Cell Line Ontology, CLO_0003640)

Set type: cell line
Association: gene-cell line associations by copy number variation of gene across cell lines
Measurement: copy number variation by microarray

High copy number (23):
LINC00906 LOC100505835 UQCRFS1 ZNF536 POP4 PLEKHF1 C19orf12 LOC284395 VSTM2B CCNE1 URI1 CDK12 NEUROD2 PPP1R1B STARD3 PNMT TCAP MIEN1 GRB7 ERBB2 PGAP3 MIR4728 IKZF3

Low copy number (1):
- LOC284344 (uncharacterized LOC284344)
